Relations of Homo sapiens DNAJC27 in MSigDB transcription factor motif sets, through Pathway Commons

DNAJC27 has its expression controlled by ATF2; ATF3; CREB1; E4F1; ESRRA; GATA2; JUN; PAX3; PPARA.